glycine import across plasma membrane
Drosophila melanogaster, Gene Ontology annotations

The directed movement of glycine from outside of a cell, across the plasma membrane and into the cytosol.

Identifier: GO:1903804
Synonyms: glycine import into cell
Parent terms: is a glycine transport; is a amino acid import across plasma membrane; is a carboxylic acid transmembrane transport
Aspect: biological process
Evidence codes: IBA biological aspect of ancestor; IDA direct assay; IMP mutant phenotype

Genes annotated directly (2):
- Ntl (Neurotransmitter transporter-like): involved in, IMP PMID:21298005; IBA
- GlyT (Glycine transporter): involved in, IDA PMID:28380364

Genes annotated directly: involved in, IBA (9):
NAAT1, CG43066, CG15279, bdg, CG4476, ine, CG1698, CG8850, List
